# SNARE complex assembly

Organism: Mus musculus
Source: Gene Ontology annotations
Aspect: biological process
Evidence codes: IBA biological aspect of ancestor; IDA direct assay; IEA electronic annotation; IMP mutant phenotype; ISO sequence orthology; ISS sequence or structural similarity

The aggregation, arrangement and bonding together of a set of components to form a SNARE complex, a protein complex involved in membrane fusion; a stable ternary complex consisting of a four-helix bundle, usually formed from one R-SNARE and three Q-SNAREs with an ionic layer sandwiched between hydrophobic layers.

Genes annotated directly (17):
- Vamp1 (vesicle-associated membrane protein 1): involved in, IDA PMID:21151919; IBA
- Stx1a (syntaxin 1A (brain)): involved in, ISO; IEA
- Snap25 (synaptosomal-associated protein 25): involved in, ISO
- Snca (synuclein, alpha): involved in, IDA PMID:25246573; ISO
- Stxbp2 (syntaxin binding protein 2): involved in, ISS (part of cytotoxic T cell degranulation); IEA; ISO
- Uvrag (UV radiation resistance associated gene): acts upstream of or within, IMP PMID:24550300
- Vamp3 (vesicle-associated membrane protein 3): involved in, IDA PMID:21151919; IBA
- Unc13a (unc-13 homolog A): involved in, ISO
- Stxbp1 (syntaxin binding protein 1): involved in, ISO
- Stx4a (syntaxin 4A (placental)): involved in, IDA PMID:21151919
- Cltrn (collectrin, amino acid transport regulator): involved in, IEA
- Vamp7 (vesicle-associated membrane protein 7): involved in, IDA PMID:21151919
- Stxbp6 (syntaxin binding protein 6 (amisyn)): acts upstream of, ISS; ISO
- Vamp8 (vesicle-associated membrane protein 8): involved in, IDA PMID:21151919; IBA
- Vamp2 (vesicle-associated membrane protein 2): involved in, IBA; ISO
- Tlk1 (tousled-like kinase 1): involved in, IEA; ISO
- Vamp4 (vesicle-associated membrane protein 4): involved in, IEA; ISO

Identifier: GO:0035493
Parent terms: is a protein-containing complex assembly; part of vesicle fusion
